GO term: branched-chain amino acid biosynthetic process
Species: Dictyostelium discoideum
Database: Gene Ontology annotations
Description: The chemical reactions and pathways resulting in the formation of amino acids containing a branched carbon skeleton, comprising isoleucine, leucine and valine.
Identifier: GO:0009082
Synonyms: branched chain family amino acid anabolism; branched chain family amino acid biosynthesis; branched chain family amino acid biosynthetic process; branched chain family amino acid formation; branched chain family amino acid synthesis
Parent terms: is a branched-chain amino acid metabolic process; is a carboxylic acid biosynthetic process
Aspect: biological process
Evidence codes: ISS sequence or structural similarity

Genes annotated directly (2):
- bcaA (branched-chain amino acid aminotransferase): acts upstream of or within, ISS
- DDB_G0277245 (serine/threonine dehydratase): acts upstream of or within, ISS
